# dolichyl pyrophosphate Man9GlcNAc2 alpha-1,3-glucosyltransferase activity

Organism: Gallus gallus
Source: Gene Ontology annotations
Aspect: molecular function
Evidence codes: IBA biological aspect of ancestor; IEA electronic annotation; ISS sequence or structural similarity

Catalysis of the addition of the first glucose residue to the lipid-linked oligosaccharide precursor for N-linked glycosylation; the transfer of glucose from dolichyl phosphate glucose (Dol-P-Glc) on to the lipid-linked oligosaccharide Man(9)GlcNAc(2)-PP-Dol.

Genes annotated directly (1):
- ALG6 (ALG6, alpha-1,3-glucosyltransferase): enables, IEA; ISS; IBA

Identifier: GO:0042281
Synonyms: dolichyl-P-Glc:Man9GlcNAc2-PP-dolichyl glucosyltransferase activity
Parent terms: is a dolichyl-phosphate-glucose-glycolipid alpha-glucosyltransferase activity
